isoprenaline pharmacodynamics pathway
Homo sapiens, Rat Genome Database Pathway Ontology annotations

The pathway of isoprenaline-target interaction and of the biochemical or physiological responses to drug. The drug is a non-selective beta adrenergic agonist used for the treatment of heart block and slow heart rate.  Genetic variations can cause differences in the response of the organism to the drug.

Identifier: PW:0002503
Parent terms: is a isoprenaline drug pathway
Evidence codes: EXP inferred from experiment

Genes annotated directly: EXP from SMPDB (60):
ABCC8, ABCC9, ADRB1, AGTR1, ALG10B, ATP1A1, ATP1A2, ATP1A3, ATP1A4, ATP1B1, ATP1B2, ATP1B3, ATP1B4, ATP2A2, CACNA1C, CACNA1G, CACNA1H, CACNA2D2, CACNB1, CALM1, CHRM2, DLG1, FXYD2, HCN4, ITPR1,
KCNA5, KCND3, KCNE1, KCNE2, KCNH2, KCNIP2, KCNJ11, KCNJ2, KCNJ3, KCNJ4, KCNJ5, KCNJ8, KCNK1, KCNQ1, MYLK, PLCB1, PLN, PRKACA, PRKAR1A, RYR2, SCN5A, SLC8A1, SNTA1, SNTB1, SNTB2,
TNNC1, TNNC2, TNNI1, TNNI2, TNNI3, TNNT1, TNNT2, TNNT3, TPM1, TPM2
